Organism: Homo sapiens
Source: Harmonizome dataset PFOCR Pathway Figure Associations 2024
Set type: pathway
Association: protein-pathway associations extracted from figures in published literature
Measurement: association by literature curation

Genes (11):
FOXO1, MST1, DOCK8, F3, MOB1A, FOXO3, CD4, MOB1B, FOXP3, STAT3, RAC1

Gene set: PMC10471462__F2
Hippo pathway is involved in T cell development (Pathway Figure Optical Character Recognition, )
Study: PMC10471462
Link: https://pfocr.wikipathways.org/figures/PMC10471462__F2.html
